Organism: Homo sapiens
Source: ChEA3 tissue library, urinary
Content: genes co-expressed with the factor in samples of this tissue

Co-expressed genes (300):
FAM184A, ORC3, ZNF607, ZNF30, GPR63, ZNF420, CHRFAM7A, ZKSCAN2, ALG10, SYT9, ZNF45, C5orf34, HSPA14, PARG, GAPDHS, ZFP30, COCH, CASP8AP2, ULK4P3, ERCC8, AMD1, UBA2, CCSAP, ZNF227, ANO5,
EDRF1, ZNF529, ELOA, DIS3L, SLF1, BEND3, RFX6, BEND4, TMEM170B, RNGTT, ANKRD18EP, WRN, ZNF146, KLHL15, B4GALT6, CDC40, SASS6, ZNF260, DHX57, MIER3, LIN28B, CHML, EYA4, MNAT1, RP6-24A23.6,
RABEP1, RP1-152L7.5, CCDC138, NUP155, MTRF1L, BLM, BRMS1L, ZNF256, LSM11, ASXL3, BMS1, RFC3, TMPO, ZNF461, NUS1, EIF2S3, PPM1E, OBI1, SUV39H2, SCML2, ZNF567, GNPNAT1, GRPEL2, ADSL, ZNF845,
SGO1, FANCM, PEX1, RNF2, KBTBD8, NOL10, G2E3, LARS1, SCML1, ANKRD18A, AASDHPPT, BRI3BP, ZNF573, NUP133, RHOXF1P1, ZNF614, NCR3LG1, LRRC9, RLIM, LRCH2, TTC5, PM20D2, SLC35F1, FBXO16, ZNF23,
SYCP2L, GTF3C3, NOL11, IRS4, ZNF322, SHQ1, MAD2L1, DEPDC1, TTK, DNA2, ALG10B, NUP88, ZSCAN12, HEATR3, L3MBTL2, FAXC, ZDBF2, VRK1, MSH6, GTF2H2C, MRPL46, KIF23, DCP2, RIOK2, ZNF678,
CCDC117, ADO, ZNF155, FANCB, ZNF410, PARPBP, ZNF286A, TRIM9, RNF32, HAUS5, TEX15, NUP37, TFAM, KIF20B, ENO4, ELAVL2, SNF8, STXBP4, ZYG11A, LONRF2, PAX3, ZNF404, CDK1, RAD1, TBX18,
NOS2, CTD-3138B18.4, CDC123, CCNT1, PHLPP2, NOL4, TXLNG, BRIP1, GFOD3P, ZBTB35, MED6, MIS12, DENND6A, OVOS2P, P2RY1, ZNF222, TASOR2, FAM216A, HAUS2, SMC1A, BAG2, CIBAR1, SACS, DPH5, NUP58,
KLHL23, NDC1, C3orf38, NVL, SOCS4, CTD-2116N17.1, TXNDC16, CSNK2A1, TBCE, CNOT10, CEP170, ZNF629, POLA1, NOC3L, KCNJ4, DUS2, APIP, CENPN, USP9X, TRIM36, RP11-746P2.3, NAE1, AC243790.1, CTDSPL2, MED12L,
SERHL2, SMAD5, OSGEPL1, KDM4D, CENPF, ZMYM4, MRPS31P5, SLFN11, LINC02693, FANCD2, ELOVL4, MRPS30, RP11-18B3.2, ZNF887P, RAD17, SLC35B4, WDCP, CD101, LDHAL6FP, CLSPN, HOMER2, RRN3, IQCC, FKBP4, PHF6,
PMCH, RP11-159D12.5, SLC30A5, TOP2A, ZNF221, SLC30A10, CDC7, CCDC28A-AS1, CDC27, CTC-471F3.5, BUB3, KRR1, WEE2, LL22NC03-80A10.6, BUB1B, WDR70, KLRA1P, SRSF1, RP11-1277A3.2, FANCI, IGF2BP1, ZFP1, EXO1, KIF11, ZBTB24,
ELL3, CENPV, CCNC, METTL15, FBXL21P, ZMYM1, SMG8, RAB40A, GNB4, ORC2, TARS3, KNOP1, WDHD1, FBXO5, POLE2, SUZ12, EFL1, TSR1, HAUS6, MSH2, YPEL4, TRIM37, LCORL, ME2, POLR1B,
NANP, EMG1, CICP16, DNAAF19, NCAPG, API5, MCM10, ZNF550, METTL17, BEND3P3, TTF2, XPO5, ZSCAN32, CCDC181, AC084219.2, ZNF711, SGTB, KPNA6, SENP8, LRRC8B, THAP9, SLC16A6P1, KIAA1586, CCP110, KPNB1

Transcription factor: ZNF569 (zinc finger protein 569)
